Organism: Homo sapiens
Source: ChEA3 tissue library, brain
Content: genes co-expressed with the factor in samples of this tissue

Co-expressed genes (300):
BTBD7P1, SLC2A4, SLC4A1, SHOX, RP11-38O23.4, LMOD3, GBP1P1, MACC1, PPM1N, SLC60A2P1, RP11-665E10.3, ZNF688, LIPH, DEFA8P, RP5-905H7.4, RP11-567B20.1, AC004062.2, SPATA4, RPL12P46, MSR1, YPEL5P1, DPH3P2, RP11-478H13.4, MTCO3P1, RP11-393K12.4,
RP1-302D9.5, RP11-101P17.14, GM2AP1, RP11-44F21.4, AC024082.4, RP1-127L4.10, RPL39P28, BTG3P1, RPL9P15, RP11-73E17.3, RP3-481F12.1, OR4A50P, AC127391.3, RP11-359P18.2, AC010468.3, RP11-536P16.8, CRIPTOP1, RP11-626K17.2, TAF9P1, TAF9P2, RP11-586K12.5, LA16C-60G3.5, AF196972.10, FABP5P13, PIEZO1P1,
SNRPGP7, RP11-864G5.8, CT47A10, CT47A2, CT47A3, CT47A4, CT47A5, CT47A8, CT47A9, TRAPPC2P8, DEFB107A, IGLV3-17, TRAPPC2P5, RP11-109F19.1, RP5-1021I20.7, RP11-726G23.6, AC005042.1, AC006499.9, AC008622.1, AC010518.2, AC011380.1, AC012363.1, AC016734.1, AC022210.1, AC026449.1,
AC055866.1, AC063956.1, AC063956.2, AC069499.1, AC073130.2, AC098784.1, AC104581.1, AC105009.1, AL135842.1, AL138751.1, AL158839.1, AL162426.1, AL356135.1, AP001888.1, CH17-184J24.5, CR759815.1, CR847794.1, CT476828.15, CT476828.7, CT476828.8, GU182339.12, GU182339.6, GU182343.5, GU182347.12, GU182352.6,
GU182354.3, GU182354.5, GU182358.3, IGHD1-1, IGHD1-14, IGHD1-20, IGHD1-26, IGHD1-7, IGHD1OR15-1A, IGHD1OR15-1B, IGHD2-15, IGHD2-2, IGHD2-21, IGHD2-8, IGHD3-16, IGHD3-22, IGHD3-3, IGHD3-9, IGHD4-11, IGHD4-17, IGHD4-23, IGHD4-4, IGHD4OR15-4A, IGHD4OR15-4B, IGHD5-12,
IGHD5-18, IGHD5-24, IGHD5-5, IGHD5OR15-5A, IGHD5OR15-5B, IGHD6-13, IGHD6-19, IGHD6-25, IGHD6-6, IGHD7-27, IGHVIII-22-2, MICG, NMTRS-TGA3-1, RP1-66C13.2, RP11-145M9.2, RP11-157B13.10, RP11-324E6.8, RP11-467N20.8, RP4-655C5.7, RP6-166C19.18, RP6-166C19.23, TEX28P1, TEX28P2, TRBD1, TRDD1,
TRDD2, TRDD3, USP9YP24, VN1R105P, WI2-1043J20.1, XXBAC-BCX105G6.11, ZNF736P12Y, IGHJ1P, GU182353.5, GU182355.5, IGLV3-30, IGHD2OR15-2A, IGHD2OR15-2B, RP11-1437A8.2, GU182360.3, ELOCP12, ELOCP6, RP11-564H18.1, RP11-395E19.5, RP11-586K12.7, KRT18P53, AL049872.1, AC018902.1, TSPY16P, AC007322.5,
REXO1L9P, RP11-453N3.7, CH17-184J24.3, CH17-184J24.4, CH17-220P3.1, CH17-220P3.2, CH17-220P3.3, CTD-3216D2.4, RP11-468N14.3, TRBJ2-1, TSPY18P, TSPY19P, IGKV2-36, IGLJ4, MTND1P1, TSPY21P, RP11-651H2.1, ELOCP35, RP11-163I18.2, RP11-434J24.3, LL22NC03-102D1.16, IGHVII-67-1, RP11-552E4.4, RP11-147B8.3, RP6-166C19.17,
RP6-166C19.20, RP11-726G23.3, USP9YP12, RP5-901A4.5, CTD-2526L21.2, IGHVIII-26-1, ZYXP1, AC009121.1, AC078974.2, RP6-166C19.22, RP11-536C10.2, RP11-450H5.4, IGHV1-14, IGHV3-65, RP11-790L1.3, IGHVIII-67-3, AC010518.3, RP3-433G13.1, RP11-373F14.1, HSFY7P, HSFY8P, RP11-536C10.22, ELOCP13, MTND2P3, LCE3B,
RP11-736K12.1, KRTAP9-10P, IGHJ2P, RP11-429G17.2, RP11-443C10.3, IGKV2-4, IGHVII-65-1, RP1-43O17.2, RP11-485B17.3, RP11-56L13.6, LL22NC03-23C6.15, RP11-390C19.1, IGHV1OR16-2, RP11-744J10.2, RP11-467N20.11, RP11-338N12.1, IGHV1-68, RP11-413N13.1, IGKV2D-36, HSFY6P, USP9YP8, CT47A6, RP11-417P24.1, AC006445.1, CDY2B,
ZNF736P4Y, RP11-313I2.8, RFPL4AP7, RP11-373F14.2, PHKG1P4, RP11-27G13.5, AC010655.1, IGHJ3P, PLCE1P1, RP11-303G3.10, RP1-249C1.1, RP11-380N8.6, IGKV3D-31, KRTAP9-11P, AB019438.66, RP11-432M8.4, LINC03052, RP11-378N18.1, RP11-448N11.3, RP11-485B17.5, RAB9AP1, RAB9AP3, AC007967.2, RPL37P21, RP11-408E5.8,
MTND3P20, RP11-483E23.5, RP11-32B5.4, IGKV2-18, RP4-655L22.5, RP13-77O11.12, CTD-2054H24.1, DUX4L1, DUX4L2, DUX4L3, DUX4L5, DUX4L6, GU182338.2, RP5-1193P9.2, AC006335.10, MTND3P24, RP1-300I2.3, PNPLA4P1, RP11-366N18.5, GS1-388B5.8, RPL7AP13, ELOCP10, ELOCP34, SPRR2C, RP11-284H12.1

Transcription factor: NKX3-1 (NK3 homeobox 1)
